Set: MPT_ABNORMAL_ADENOMA_INCIDENCE
Species: Mus musculus
Database: MSigDB 2026.2.Mm, tumour phenotype ontology
Description: an anomaly in the expected number of a benign epithelial neoplasm with a glandular organization, occurring in a specific population in a given time period; this tumor type usually does not invade or infiltrate surrounding tissue but may remain a benign tumor or progress to malignancy
Exact source: MP:0020189

Members (109):
Gcgr, Dcc, Pcsk2, Tlr2, Tpx2, Sav1, Tsc2, Cdk5rap2, Smad4, Cdc73, Brip1, Dclre1a, Tom1l2, Ret, Mcm8, Lzts1, Msh2, Pole, Scrib, Nr1h4, Foxo3, Dnai7, Fpr2, Trp73, Pms2,
Cdkn2c, Fancf, Prdx1, Ccdc80, Kitl, Rad50, Apc, Fah, Cep57, Aip, Fen1, Trp63, Pinx1, Xpa, Bub1b, Men1, Smad9, Pten, Ahr, Mlh1, Pex1, Trim24, Kcne2, Tcf7, Xpc,
Gprc5a, Thrb, Trp53inp1, Braf, Trp53, Gtf2ird1, Il6st, Ing2, Usp44, Ppp2r1a, Bhmt, Kras, Cdkn1a, Tmigd1, Nudt1, Ctnnb1, Tbrg1, F3, Ppard, Fancd2, Tnk1, Atm, Pomc, Cdx2, Slc33a1,
Stk11, Prl, Nkx2-9, Ccndbp1, Sptbn1, Exo1, Drd2, Helq, Msh6, Errfi1, Tsc1, Ptprt, Nuak2, Mus81, Rint1, Becn1, Prdm2, Rb1, Ssbp2, Entpd5, Pax6, Tff1, Rassf1, Klf14, Pold1,
Btg3, Nbn, Ogg1, Cbx7, Mcm9, Bhlha15, Cul9, B3gnt6, Cdkn1b
